retinitis pigmentosa 108
Rattus norvegicus, Rat Genome Database disease ontology annotations

A retinitis pigmentosa that is characterized by onset of symptoms later in life (fourth to fifth decades) and that has material basis in homozygous or compound heterozygous mutation in the SAXO6 gene on chromosome 12q15. Most affected individuals experience photophobia and reduced visual acuity, and funduscopy shows the typical changes of RP, with optic disc pallor, retinal vessel attenuation, and bone-spicule pigmentary changes in the midperiphery.

Identifier: DOID:0051101
Synonyms: RP108
Parent terms: is a autosomal recessive disease; is a retinitis pigmentosa
Evidence codes: ISO sequence orthology

Genes annotated directly (1):
- Saxo6 (stabilizer of axonemal microtubules 6): ISO from OMIM; ISO from ClinVar PMID:25741868
